# L-glutamate dehydrogenase (NADP+) activity

Organism: Arabidopsis thaliana
Source: Gene Ontology annotations
Aspect: molecular function
Evidence codes: IBA biological aspect of ancestor; IEA electronic annotation

Catalysis of the reaction: L-glutamate + NADP+ + H2O = 2-oxoglutarate + NH4+ + NADPH + H+.

Genes annotated directly (4):
- GDH1 (glutamate dehydrogenase 1): enables, IEA
- AT1G51720 (Amino acid dehydrogenase family protein): enables, IEA; IBA
- GDH3 (glutamate dehydrogenase 3): enables, IEA
- GDH2 (glutamate dehydrogenase 2): enables, IEA

Identifier: GO:0004354
Parent terms: is a L-glutamate dehydrogenase [NAD(P)+] activity
